Organism: Rattus norvegicus
Source: Gene Ontology annotations
Aspect: biological process
Evidence codes: ISO sequence orthology

Genes annotated directly (1):
- Hdac6 (histone deacetylase 6): involved in, ISO

Further genes annotated to more specific terms (8):
Stat3, Mpv17l, Ctns, Cycs, Mt3, Hp, Prl, Fyn

GO term: negative regulation of hydrogen peroxide metabolic process
Any process that decreases the frequency, rate or extent of the chemical reactions and pathways involving hydrogen peroxide.
Identifier: GO:0010727
Synonyms: negative regulation of hydrogen peroxide metabolism
Parent terms: is a regulation of hydrogen peroxide metabolic process; is a negative regulation of reactive oxygen species metabolic process
Regulates: negatively regulates hydrogen peroxide metabolic process
Child terms with annotated genes: negative regulation of hydrogen peroxide biosynthetic process (6); negative regulation of hydrogen peroxide catabolic process (2)
